Organism: Homo sapiens
Source: Enrichr library DepMap CRISPR GeneDependency CellLines 2023
Set type: genes whose CRISPR knockout reduces the fitness of a cancer cell line
Resource: https://depmap.org/

Genes (358):
NDUFB11, COG4, LPCAT3, CORO6, DUXA, PARS2, FAM168A, PBRM1, DLD, CD276, SCG5, MDH2, NFATC2IP, RPUSD3, RIN1, TSGA10, DSCC1, CTAGE9, H2AC25, RHOF, GIGYF1, FOXO3, CTXN1, CCNE1, MTRF1L,
PDS5A, ODF1, HJV, LIN7C, VPS4A, ME1, HUS1, MZT2A, SPAG5, GLRX5, KMT2B, FAM50A, FAAP20, TEF, VCPIP1, TIMMDC1, ERBB2, SUCLA2, NUTM2A, PRR7, NXT1, FAF2, IDH3A, CHST8, TMEM167A,
MRPS31, RNF168, FBXL6, NDUFB8, SLC35B2, COA5, MRPL58, RPP25L, HSPB9, GCN1, TNFRSF8, RGP1, DNAH10, CENPF, BARD1, PPCS, LST1, TOX4, POC1A, DAXX, SMG8, HELZ, ARHGAP27, UQCR11, FBXO28,
COASY, TMX2, SRRM2, NISCH, ABHD11, MAF, ENKD1, ARID2, APH1A, UBR5, TBC1D28, RAB3A, MRPL12, TEKT2, ARF1, SLC25A38, TWF2, ARL4D, ZNF658, OR4K1, CPAMD8, CKS2, PAQR3, ZNF217, SLC33A1,
RNF181, LMOD1, PCNX3, LAMTOR5, XAGE3, MACF1, PPIH, BRMS1, GLRX3, PCDHGC3, MRPL9, BRD1, NPM3, TIPRL, DDA1, TUBE1, UBA6, ZBTB45, BLTP2, HARS2, MDP1, F3, JMJD6, NDUFA6, SLC25A41,
TNS2, RPL22L1, MARCHF5, USP1, XYLT2, ADRM1, HNRNPA0, RHBDF1, MT2A, MANF, TRIM45, RBP3, ZNF687, TBX3, FFAR2, GON4L, C17orf58, HCFC1R1, B4GALT3, RAB23, A3GALT2, H2AC21, METTL17, RDM1, NFRKB,
ATP23, PHC1, EPOP, CYP26A1, PYURF, TENT4B, HK2, OR4N2, KLF5, YWHAG, TPK1, EHMT2, UBE2S, GATC, CARM1, TBC1D10C, ISYNA1, MRPS28, ELOA, KLF16, TMEM11, TAMALIN, RAB6A, HOXC13, MINDY2,
RUNX2, SCNM1, LRP4, PTOV1, LACTB, E2F1, XRCC1, DPY30, TACC3, GET4, METTL23, CIT, TWF1, SVBP, DHRS4, LRRC37A2, UBE2Z, ABHD15, CLDN19, CERS2, PDSS1, COG6, KCNJ9, RSAD1, MRPL1,
FANCM, TCERG1, AKR1B15, ZNF469, DRG1, GPX8, CTSK, PAQR6, LAMTOR4, GPI, HOXD13, PTK2, DNAJA1, RAC3, KCTD10, TADA1, BRD7, DERL2, LRRC71, FERMT2, ZFC3H1, MAP3K11, TRIM9, LYRM2, MRPS7,
COQ2, ARPP19, COA7, NDUFB6, BTBD7, PROCA1, CLK2, AKTIP, RELA, SETX, RABL2A, EIF5B, AMY2A, MRPL17, EYA3, CYC1, IPPK, SPTSSA, KRTAP4-9, DPH6, FANCF, PPM1J, SCTR, PIGH, COX5B,
ASPM, BCDIN3D, TYRO3, SIGLEC11, SLC39A10, WDR48, H1-2, ERAL1, TEDC2, H2BC18, LAGE3, LIAS, C16orf86, RAB11A, UBAP2L, DNAJC30, PRRC2A, DNAJC6, UBE2H, METTL15, SNAP29, NDUFA8, EGR2, NUDT16L1, BMF,
KRAS, PC, SLC12A3, GOLGA6B, CACYBP, MTFP1, EXOC8, ROCK2, PLA2G4D, C2orf68, PIK3CA, ATP5PF, SUB1, OR10A4, SUGP2, SLC4A1AP, APOBEC3B, MRPL50, NDUFA5, MPV17L2, AXDND1, EDC4, CEACAM6, HES3, MARCHF9,
HOXC10, CSTF2, RAB4A, UXS1, NDUFB4, ARHGAP11A, SETD5, RFK, SECISBP2L, ARMC5, MT1X, SUZ12, MRPS15, KEAP1, VCPKMT, OR2T2, EED, VOPP1, SRD5A3, OR7G2, OR1D5, POLE3, ICE2, LGALS3BP, ATP5MC1,
ATP5MK, NUFIP2, SETD2, TOR1AIP2, RHOD, CDCA3, ACD, RRAD, RARS2, EPC2, MRPS30, PDCL, EIF4H, ANP32E, SMIM3, KATNB1, PGBDF, GABPB2, NUDT17, CCDC51, CITED4, REV3L, EIF4E2, PFKFB4, ATP1B3,
INTS10, H4C3, SEMA3F, ABHD2, KNTC1, CHTF18, MRPL14, PTMS

Gene list: EN
